Organism: Homo sapiens
Source: Enrichr library Tabula Sapiens
Set type: marker genes of a cell type
Resource: https://tabula-sapiens-portal.ds.czbiohub.org/

Genes (100):
- RPS14 (ribosomal protein S14)
- MARCKSL1 (MARCKS like 1)
- SH2D6 (SH2 domain containing 6)
- MT-ATP6 (mitochondrially encoded ATP synthase 6)
- TLE4 (TLE family member 4, transcriptional corepressor)
- PSTPIP2 (proline-serine-threonine phosphatase interacting protein 2)
- RPL26 (ribosomal protein L26)
- AZGP1 (alpha-2-glycoprotein 1, zinc-binding)
- RPS27A (ribosomal protein S27a)
- RPL32 (ribosomal protein L32)
- MT-CO2 (mitochondrially encoded cytochrome c oxidase II)
- HLA-A (major histocompatibility complex, class I, A)
- RPS15 (ribosomal protein S15)
- RPS23 (ribosomal protein S23)
- MT-ND5 (mitochondrially encoded NADH dehydrogenase 5)
- ITPR2 (inositol 1,4,5-trisphosphate receptor type 2)
- MT-CO1 (mitochondrially encoded cytochrome c oxidase I)
- RPL10A (ribosomal protein L10a)
- RPL38 (ribosomal protein L38)
- RPLP1 (ribosomal protein lateral stalk subunit P1)
- MT-ND1 (mitochondrially encoded NADH dehydrogenase 1)
- RPLP2 (ribosomal protein lateral stalk subunit P2)
- MT-CYB (mitochondrially encoded cytochrome b)
- KMT2C (lysine methyltransferase 2C)
- HNRNPA2B1 (heterogeneous nuclear ribonucleoprotein A2/B1)
- RPL6 (ribosomal protein L6)
- LUC7L3 (LUC7 like 3 pre-mRNA splicing factor)
- RPS21 (ribosomal protein S21)
- TRPM5 (transient receptor potential cation channel subfamily M member 5)
- RPS11 (ribosomal protein S11)
- RPL8 (ribosomal protein L8)
- RPS3 (ribosomal protein S3)
- S100A6 (S100 calcium binding protein A6)
- EEF1A1 (eukaryotic translation elongation factor 1 alpha 1)
- RPL18A (ribosomal protein L18a)
- IER2 (immediate early response 2)
- RPS2 (ribosomal protein S2)
- FYB1 (FYN binding protein 1)
- RPS8 (ribosomal protein S8)
- H3-3B (H3.3 histone B)
- FTL (ferritin light chain)
- ACTG1 (actin gamma 1)
- DDX5 (DEAD-box helicase 5)
- RPS9 (ribosomal protein S9)
- RPL28 (ribosomal protein L28)
- FTH1 (ferritin heavy chain 1)
- RPL41 (ribosomal protein L41)
- RPL30 (ribosomal protein L30)
- MT-ND4L (mitochondrially encoded NADH 4L dehydrogenase)
- KRT8 (keratin 8)
- RPL21 (ribosomal protein L21)
- JUN (Jun proto-oncogene, AP-1 transcription factor subunit)
- TPM1 (tropomyosin 1)
- ELF3 (E74 like ETS transcription factor 3)
- RPL34 (ribosomal protein L34)
- RPL3 (ribosomal protein L3)
- RPL29 (ribosomal protein L29)
- KRT18 (keratin 18)
- RPS16 (ribosomal protein S16)
- RPS19 (ribosomal protein S19)
- RPL23A (ribosomal protein L23a)
- RPS15A (ribosomal protein S15a)
- RPL27A (ribosomal protein L27a)
- RPL19 (ribosomal protein L19)
- PTMA (prothymosin alpha)
- CCSER1 (coiled-coil serine rich protein 1)
- MT-CO3 (mitochondrially encoded cytochrome c oxidase III)
- ARGLU1 (arginine and glutamate rich 1)
- B2M (beta-2-microglobulin)
- RPL18 (ribosomal protein L18)
- RPL36 (ribosomal protein L36)
- JUND (JunD proto-oncogene, AP-1 transcription factor subunit)
- MT-ND4 (mitochondrially encoded NADH dehydrogenase 4)
- MYL6 (myosin light chain 6)
- MATK (megakaryocyte-associated tyrosine kinase)
- RPS29 (ribosomal protein S29)
- RPS20 (ribosomal protein S20)
- RPL12 (ribosomal protein L12)
- CALM2 (calmodulin 2)
- MT-ND3 (mitochondrially encoded NADH dehydrogenase 3)
- TPT1 (tumor protein, translationally-controlled 1)
- RPL13A (ribosomal protein L13a)
- RPL35 (ribosomal protein L35)
- RPS24 (ribosomal protein S24)
- RPL11 (ribosomal protein L11)
- RPS27 (ribosomal protein S27)
- RPS6 (ribosomal protein S6)
- MT-ND2 (mitochondrially encoded NADH dehydrogenase 2)
- RPS28 (ribosomal protein S28)
- RPL31 (ribosomal protein L31)
- RPS18 (ribosomal protein S18)
- TMSB10 (thymosin beta 10)
- RPS3A (ribosomal protein S3A)
- RPL37 (ribosomal protein L37)
- RPL37A (ribosomal protein L37a)
- RPL7A (ribosomal protein L7a)
- PLCG2 (phospholipase C gamma 2)
- RPL39 (ribosomal protein L39)
- IRAG2 (inositol 1,4,5-triphosphate receptor associated 2)
- RPL35A (ribosomal protein L35a)

Gene set: Small Intestine-intestinal Tuft Cell
